Eubacterium barkeri: curated Gene Ontology annotations
Source: UniProt-GOA
Evidence codes: EXP inferred from experiment; IDA direct assay

2,3-dimethylmalate lyase activity (molecular function, GO:0047529)
- Dml (2,3-dimethylmalate lyase): enables, EXP PMID:527937; enables, IDA PMID:7399408

2-hydroxymethylglutarate dehydrogenase activity (molecular function, GO:0043718)
- Hgd (2-(hydroxymethyl)glutarate dehydrogenase): enables, EXP PMID:18680749; enables, IDA PMID:16894175

2-methyleneglutarate mutase activity (molecular function, GO:0047548)
- mgm (2-methyleneglutarate mutase): enables, IDA PMID:8168499

6-hydroxynicotinate reductase activity (molecular function, GO:0047595)
- Hnr (6-hydroxynicotinate reductase): enables, IDA PMID:5767303

dimethylmaleate hydratase activity (molecular function, GO:0047868)
- dmdA (2,3-dimethylmalate dehydratase large subunit): enables, IDA PMID:6489933
- DmdB (2,3-dimethylmalate dehydratase small subunit): enables, IDA PMID:6489933

enamidase activity (molecular function, GO:0043792)
- Ena (Enamidase): enables, EXP PMID:18805424; enables, IDA PMID:16894175

methylitaconate delta-isomerase activity (molecular function, GO:0050100)
- mii (3-methylitaconate isomerase): enables, EXP PMID:5574401; enables, EXP PMID:2776761; enables, IDA PMID:19559030

nicotinate dehydrogenase activity (molecular function, GO:0050138)
- ndhM (Nicotinate dehydrogenase medium molybdopterin subunit): enables, IDA PMID:8555176
- ndhF (Nicotinate dehydrogenase FAD-subunit): enables, IDA PMID:8555176
- ndhL (Nicotinate dehydrogenase large molybdopterin subunit): enables, IDA PMID:8555176
- ndhS (Nicotinate dehydrogenase small FeS subunit): enables, IDA PMID:8555176

nicotinate catabolic process (biological process, GO:1901848)
- dmdA: involved in, IDA PMID:6489933
- Hnr: involved in, IDA PMID:5767303
- ndhM: involved in, IDA PMID:8555176
- mgm: involved in, IDA PMID:8168499
- Hgd: involved in, IDA PMID:16894175
- ndhF: involved in, IDA PMID:8555176
- Dml: involved in, IDA PMID:7399408
- Ena: involved in, IDA PMID:16894175
- DmdB: involved in, IDA PMID:6489933
- ndhL: involved in, IDA PMID:8555176
- ndhS: involved in, IDA PMID:8555176
- mii: involved in, IDA PMID:19559030
